Compound: NORFLUOXETINE
Species: Homo sapiens
Database: Probes & Drugs

Targets (16):
- HTR2A (5-hydroxytryptamine receptor 2A): antagonist; biochemical pActivity 6.53
- CHRM5 (cholinergic receptor muscarinic 5): biochemical pActivity 5.66
- SLC6A3 (solute carrier family 6 member 3): biochemical pActivity 6.38
- CACNA1C (calcium voltage-gated channel subunit alpha1 C): cellular pActivity 5.95
- HTR2C (5-hydroxytryptamine receptor 2C): antagonist; biochemical pActivity 6.63
- SLC6A2 (solute carrier family 6 member 2): biochemical pActivity 5.52
- ADRA1A (adrenoceptor alpha 1A): biochemical pActivity 5.41
- KCNC1 (potassium voltage-gated channel subfamily C member 1): blocker; biochemical pActivity 4.9; cellular pActivity 6.1
- KCNK2 (potassium two pore domain channel subfamily K member 2): inhibitor; biochemical pActivity 5.05; cellular pActivity 5.05
- SLC6A4 (solute carrier family 6 member 4): biochemical pActivity 8.64
- CHRM4 (cholinergic receptor muscarinic 4): biochemical pActivity 5.59
- KCNH2 (potassium voltage-gated channel subfamily H member 2): biochemical pActivity 5.64
- CHRM1 (cholinergic receptor muscarinic 1): biochemical pActivity 5.92
- HTR2B (5-hydroxytryptamine receptor 2B): antagonist; biochemical pActivity 5.3
- CHRM2 (cholinergic receptor muscarinic 2): biochemical pActivity 5.72
- CHRM3 (cholinergic receptor muscarinic 3): biochemical pActivity 6.12
